# polyol transmembrane transport

Organism: Arabidopsis thaliana
Source: Gene Ontology annotations
Aspect: biological process
Evidence codes: IEA electronic annotation

The directed movement of polyols, any polyhydric alcohol, across a membrane.

Genes annotated directly (1):
- INT1 (inositol transporter 1): involved in, IEA

Further genes annotated to more specific terms (2):
PMT5 NIP6;1

Identifier: GO:0015791
Parent terms: is a organic hydroxy compound transport; is a transmembrane transport
Child terms with annotated genes: glycerol transmembrane transport (2); sorbitol transmembrane transport (1); mannitol transmembrane transport (1)
